drug psychosis
Mus musculus, Alliance of Genome Resources disease annotations

Identifier: DOID:1742
Synonyms: drug-induced psychosis; drug-induced psychotic disorder
Parent terms: is a drug-induced mental disorder
Evidence codes: IEA electronic annotation

Associated genes (6):
- Oprm1 (opioid receptor, mu 1): implicated via orthology, IEA based on OPRM1 (Hsa)
- Slc1a2 (solute carrier family 1 (glial high affinity glutamate transporter), member 2): implicated via orthology, IEA based on SLC1A2 (Hsa)
- Gad1 (glutamate decarboxylase 1): marker via orthology, IEA based on Gad1 (Rno) | implicated via orthology, IEA based on GAD1 (Hsa)
- Gad2 (glutamic acid decarboxylase 2): implicated via orthology, IEA based on GAD2 (Hsa)
- Drd2 (dopamine receptor D2): marker via orthology, IEA based on Drd2 (Rno)
- Arrb2 (arrestin, beta 2): marker via orthology, IEA based on Arrb2 (Rno)
